Gene list: NR1I3
Species: Homo sapiens
Database: Harmonizome dataset Pathway Commons Protein-Protein Interactions
Description: nuclear receptor subfamily 1, group I, member 3. This gene encodes a member of the nuclear receptor superfamily, and is a key regulator of xenobiotic and endobiotic metabolism. The protein binds to DNA as a monomer or a heterodimer with the retinoid X receptor and regulates the transcription of target genes involved in drug metabolism and bilirubin clearance, such as cytochrome P450 family members. Unlike most nuclear receptors, this transcriptional regulator is constitutively active in the absence of ligand but is regulated by both agonists and inverse agonists. Ligand binding results in translocation of this protein to the nucleus, where it activates or represses target gene transcription. These ligands include bilirubin, a variety of foreign compounds, steroid hormones, and prescription drugs. Multiple transcript variants encoding different isoforms have been found for this gene. [provided by RefSeq, Jul 2008] (NCBI Entrez Gene Database, 9970)
Link: http://www.ncbi.nlm.nih.gov/gene/9970
Set type: interacting protein
Association: protein-protein associations from low-throughput or high-throughput protein-protein interaction data
Measurement: association by data aggregation

Genes (21):
- CDC37 (cell division cycle 37, HSP90 cochaperone)
- PSMC4 (proteasome 26S subunit, ATPase 4)
- EIF3I (eukaryotic translation initiation factor 3 subunit I)
- NR0B2 (nuclear receptor subfamily 0 group B member 2)
- RXRA (retinoid X receptor alpha)
- HNF4A (hepatocyte nuclear factor 4 alpha)
- EP300 (EP300 lysine acetyltransferase)
- MAP4 (microtubule associated protein 4)
- HSP90AA1 (heat shock protein 90 alpha family class A member 1)
- PPARGC1A (PPARG coactivator 1 alpha)
- CHD9 (chromodomain helicase DNA binding protein 9)
- MED1 (mediator complex subunit 1)
- SNX13 (sorting nexin 13)
- SNRPD3 (small nuclear ribonucleoprotein D3 polypeptide)
- PSMC5 (proteasome 26S subunit, ATPase 5)
- NCOA1 (nuclear receptor coactivator 1)
- HSP90AB1 (heat shock protein 90 alpha family class B member 1)
- POU1F1 (POU class 1 homeobox 1)
- PRKCA (protein kinase C alpha)
- FTH1 (ferritin heavy chain 1)
- SRC (SRC proto-oncogene, non-receptor tyrosine kinase)
